spondyloepiphyseal dysplasia Kimberley type
Rattus norvegicus, Rat Genome Database disease ontology annotations

A spondyloepiphyseal dysplasia that has material basis in heterozygous mutation in the ACAN gene on chromosome 15q26.1.

Identifier: DOID:0112282
Synonyms: SEDK
Parent terms: is a autosomal dominant disease; is a spondyloepiphyseal dysplasia
Evidence codes: ISO sequence orthology

Genes annotated directly (1):
- Acan (aggrecan): ISO from CTD; ISO from OMIM; ISO from ClinVar PMID:16080123; 1 more
